Organism: Rattus norvegicus
Source: Gene Ontology annotations
Aspect: biological process
Evidence codes: IDA direct assay; IEA electronic annotation; IEP expression pattern; IMP mutant phenotype; ISO sequence orthology; ISS sequence or structural similarity; TAS traceable author statement

Genes annotated directly (15):
- Crebrf (CREB3 regulatory factor): involved in, IEA
- Ddit3 (DNA-damage inducible transcript 3): involved in, ISS; ISO
- Dnajb5 (DnaJ heat shock protein family (Hsp40) member B5): involved in, IEA; ISO
- Erp44 (endoplasmic reticulum protein 44): involved in, ISO
- Herpud1 (homocysteine inducible ER protein with ubiquitin like domain 1): involved in, IEA; ISO
- Hsp90ab1 (heat shock protein 90 alpha family class B member 1): involved in, TAS PMID:14987991
- Hspa1a (heat shock protein family A (Hsp70) member 1A): involved in, IMP PMID:12397389; IMP PMID:8271311; ISS; ISO
- Hspa1b (heat shock protein family A (Hsp70) member 1B): involved in, IMP PMID:12397389; IMP PMID:8271311; ISS; ISO
- Hspa4l (heat shock protein family A (Hsp70) member 4 like): involved in, IDA PMID:12423363
- Hspd1 (heat shock protein family D (Hsp60) member 1): involved in, ISO
- Jkamp (JNK1/MAPK8-associated membrane protein): involved in, IEA
- Jkampl (JNK1/MAPK8 associated membrane protein like): involved in, IEA
- Prkn (parkin RBR E3 ubiquitin protein ligase): involved in, IEP PMID:12472897
- Stt3b (STT3 oligosaccharyltransferase complex catalytic subunit B): involved in, ISO
- Tram1 (translocation associated membrane protein 1): involved in, ISS; ISO

Genes annotated directly: acts upstream of or within, ISO (6):
- Comp (cartilage oligomeric matrix protein)
- Derl1 (derlin 1)
- Elp6 (elongator acetyltransferase complex subunit 6)
- Epg5 (ectopic P-granules 5 autophagy tethering factor)
- Gorasp2 (golgi reassembly stacking protein 2)
- Umod (uromodulin)

Further genes annotated to more specific terms (74):
- Aatf (apoptosis antagonizing transcription factor)
- Abcb10 (ATP binding cassette subfamily B member 10)
- Agr2 (anterior gradient 2, protein disulphide isomerase family member)
- Amfr (autocrine motility factor receptor)
- Asb11 (ankyrin repeat and SOCS box containing 11)
- Asb9 (ankyrin repeat and SOCS box-containing 9)
- Atf3 (activating transcription factor 3)
- Atf4 (activating transcription factor 4)
- Atf6 (activating transcription factor 6)
- Atf6b (activating transcription factor 6 beta)
- Bag3 (BAG cochaperone 3)
- Bhlha15 (basic helix-loop-helix family, member a15)
- Casp12 (caspase 12)
- Ccnd1 (cyclin D1)
- Cdk5rap3 (CDK5 regulatory subunit associated protein 3)
- Creb3 (cAMP responsive element binding protein 3)
- Creb3l1 (cAMP responsive element binding protein 3-like 1)
- Daxx (death-domain associated protein)
- Derl2 (derlin 2)
- Derl3 (derlin 3)
- Dnajc10 (DnaJ heat shock protein family (Hsp40) member C10)
- Dnajc3 (DnaJ heat shock protein family (Hsp40) member C3)
- Eif2ak2 (eukaryotic translation initiation factor 2-alpha kinase 2)
- Eif2ak3 (eukaryotic translation initiation factor 2 alpha kinase 3)
- Eif2ak4 (eukaryotic translation initiation factor 2 alpha kinase 4)
- Eif2s1 (eukaryotic translation initiation factor 2 subunit alpha)
- ENSRNOG00000065699
- Erlec1 (endoplasmic reticulum lectin 1)
- Ermp1 (endoplasmic reticulum metallopeptidase 1)
- Ern1 (endoplasmic reticulum to nucleus signaling 1)
- Ern2 (endoplasmic reticulum to nucleus signaling 2)
- Ero1a (endoplasmic reticulum oxidoreductase 1 alpha)
- Ero1b (endoplasmic reticulum oxidoreductase 1 beta)
- Fgf21 (fibroblast growth factor 21)
- Herpud2 (HERPUD family member 2)
- Hsf1 (heat shock transcription factor 1)
- Hspa5 (heat shock protein family A (Hsp70) member 5)
- Hspb8 (heat shock protein family B (small) member 8)
- Hspd1l1 (heat shock protein family D (Hsp60) member 1 like 1)
- Ifnb1 (interferon beta 1)
- Ifng (interferon gamma)
- Nfe2l2 (NFE2 like bZIP transcription factor 2)
- Optn (optineurin)
- Os9 (OS9, endoplasmic reticulum lectin)
- Parp16 (poly (ADP-ribose) polymerase family, member 16)
- Parp6 (poly (ADP-ribose) polymerase family, member 6)
- Parp8 (poly (ADP-ribose) polymerase family, member 8)
- Pdia6 (protein disulfide isomerase family A, member 6)
- Pias2 (protein inhibitor of activated STAT, 2)
- Pmp22 (peripheral myelin protein 22)
- Ppp1r15a (protein phosphatase 1, regulatory subunit 15A)
- Prnp (prion protein)
- Ptpn1 (protein tyrosine phosphatase, non-receptor type 1)
- Qrich1 (glutamine-rich 1)
- Rhbdd1 (rhomboid domain containing 1)
- Rnf7 (ring finger protein 7)
- Rpap2 (RNA polymerase II associated protein 2)
- Rtcb (RNA 2',3'-cyclic phosphate and 5'-OH ligase)
- Selenos (selenoprotein S)
- Serp1 (stress-associated endoplasmic reticulum protein 1)
- Sirt1 (sirtuin 1)
- Stat3 (signal transducer and activator of transcription 3)
- Stc2 (stanniocalcin 2)
- Stub1 (STIP1 homology and U-box containing protein 1)
- Tbl2 (transducin (beta)-like 2)
- Tm7sf3 (transmembrane 7 superfamily member 3)
- Tmbim6 (transmembrane BAX inhibitor motif containing 6)
- Tmed2 (transmembrane p24 trafficking protein 2)
- Tmtc4 (transmembrane O-mannosyltransferase targeting cadherins 4)
- Vapb (VAMP associated protein B and C)
- Wfs1 (wolframin ER transmembrane glycoprotein)
- Xbp1 (X-box binding protein 1)
- Yod1 (YOD1 deubiquitinase)
- Zbtb8os (zinc finger and BTB domain containing 8 opposite strand)

GO term: response to unfolded protein
Any process that results in a change in state or activity of a cell or an organism (in terms of movement, secretion, enzyme production, gene expression, etc.) as a result of an unfolded protein stimulus.
Identifier: GO:0006986
Parent terms: is a response to topologically incorrect protein
Child terms with annotated genes: cellular response to unfolded protein (81)
